Disease: autosomal dominant intellectual developmental disorder 60 with seizures
Species: Danio rerio
Database: Alliance of Genome Resources disease annotations
Description: An autosomal dominant intellectual developmental disorder characterized by global developmental delay apparent in infancy, followed by onset of seizures in the first years of life that has material basis in heterozygous mutation in the AP2M1 gene on chromosome 3q27.
Identifier: DOID:0061050
Synonyms: autosomal dominant intellectual developmental disorder 60; autosomal dominant mental retardation 60; autosomal dominant mental retardation 60 with seizures; intellectual developmental disorder 60 with seizures; MRD60
Parent terms: is a autosomal dominant intellectual developmental disorder; is a epilepsy
Evidence codes: IEA electronic annotation

Associated genes (2):
- ap2m1a (adaptor related protein complex 2 subunit mu 1a): implicated via orthology, IEA based on AP2M1 (Hsa)
- ap2m1b (adaptor related protein complex 2 subunit mu 1b): implicated via orthology, IEA based on AP2M1 (Hsa)
